# MP_ABSENT_SUBCUTANEOUS_ADIPOSE_TISSUE

Organism: Mus musculus
Source: MSigDB 2026.2.Mm, Mammalian Phenotype Ontology

absence of adipose tissue beneath the skin

Members (21):
Arhgap1, Zfp36, Ikbkg, Chd2, Gabbr1, Psmb10, Zmpste24, Hnf1a, Dguok, Smtn, Ewsr1, Lef1, Tk2, Mcoln1, Lipa, Twist2, Agpat2, Lmna, Pparg, Cav1, Pou3f2

Exact source: MP:0008843
